Organism: Xenopus tropicalis
Source: Alliance of Genome Resources disease annotations
Evidence codes: IEA electronic annotation

Associated genes (2):
- tnf (tumor necrosis factor): implicated via orthology, IEA based on TNF (Hsa)
- lta (lymphotoxin alpha): implicated via orthology, IEA based on LTA (Hsa)

Disease: pustulosis of palm and sole
Identifier: DOID:4398
Synonyms: acropustulosis; palmoplantar pustulosis; pustular psoriasis of the palms and/or soles
Parent terms: is a dermatitis; is a psoriasis
